Organism: Homo sapiens
Source: Enrichr library Rummagene signatures
Set type: gene sets mined from supplementary tables of open-access papers
Resource: https://rummagene.com/

Labelled up (63):
TTLL6 NIBAN1 EIF5A MCM2 ZNF267 UBD MICB TOPBP1 UCK2 STAMBPL1 BAZ1A SHMT2 TTF2 LAMP3 MAP1B SHTN1 KIF11 APOBEC3G LRRC59 ZNF652 PLAC8 MTHFD2 ST3GAL5 SYBU ZWINT
MICA ADAMTSL4 SNX8 TM6SF1 XPOT INTS2 NPM3 SLC25A16 CX3CR1 P3H4 RABGAP1L APOBEC3D RACGAP1 CYBC1 NPM1 FKBP10 APOBEC3H THEMIS2 SLC35G2 MAN2B1 FAXC ABCA1 CXCL9 PLXDC2 SPNS1
MCUB CKAP2 SLC38A6 CEP170 TRAF5 APOBEC3B SNORC STK39 APOBEC3F EIF5AL1 SLC16A1 MCM5 EPDR1

Gene set: PMC10022194-12957 2022 2836 MOESM1 ESM.xlsx-up-regulated-Unnamed 2
Study: PMC10022194
